Transcription factor: ZBTB24 (zinc finger and BTB domain containing 24)
Species: Homo sapiens
Database: ChEA3 tissue library, lung
Content: genes co-expressed with the factor in samples of this tissue

Co-expressed genes (300):
SFMBT1, ARID4B, ZNF180, SYNRG, ZNF451, ATF7IP, RAPGEF6, LNPK, KDM5A, ZBTB11, PIAS1, LATS1, ZNF800, ZNF594, PDCD7, ZNF548, TSLIG2, TERF1, MCOLN2, CTDSPL2, EDRF1, PAPOLG, POLM, KLHL11, RAD1,
MED31, TTBK2, ZNF292, POMK, SIKE1, SMCHD1, ZFR, TUT4, MARCHF7, SP4, ZNF708, SNRPFP1, SLC9B1, PFKFB1, CDC40, PTPN4, ZNF398, RIF1, USP37, ZZZ3, KCNH6, ZNF91, CENPC, SEPTIN7P2, DDX20,
AFG2A, RPS24P6, EML4, OR7E43P, RP11-244F12.1, HELZ, RP5-1068B5.1, BTBD18, RP11-416L21.1, ATR, CEP85L, CGAS, NMT2, MTF2, OR7E39P, KCTD9P4, NPAT, CEP97, ZNF564, WAPL, RP11-758N13.3, GABPB1, TRAPPC10, RASA2, CSTF1,
DCAF1, RTTN, SLC7A13, PRPF40A, LTN1, CRLF3, CLDN22, CEP350, CHEK1, NSUN4, PHF3, SETDB2, THADA, RANBP2, GCFC2, SRRM1, STKLD1, HSPBAP1, ZNF639, RSBN1, SLC4A7, BDP1, MGA, RPS24P8, ERCC6L2,
MSL2, ZNF543, PRMT8, PRDM15, C2orf69, ZNF35, STK4, RPL31P2, BORCS5, ZNF90P1, ZNF43, KMT2E, SP3, TRAF6, ZNF699, CAMK4, PDE12, ZNF831, ZMYM1, SCN3B, LINS1, ZNF569, ZNF714, FOXN2, GFM1,
SUPV3L1, ZNF460, DIS3, BCLAF1, PPP1R12A, ZNF329, HNRNPLL, ZNF766, FOXJ3, LRCH3, CWF19L1, LDHBP1, IKZF3, SETD2, ZNF644, ZNF407, ALMS1, RLF, RP11-449H3.3, THUMPD2, CEP128, RBL1, GARIN2, PHIP, ACAP1,
ZNF678, HAUS3, RBM15, DAPL1, ZNF641, TTC13, HELLS, CNOT4, ITK, STK17A, ASXL2, NOL9, SMYD4, LIN54, TIAM2, TOMM20P2, ZNF430, DCAF10, PLCXD2, JAKMIP1, SCAF4, PMS2, MSH6, TTF2, NUP88,
NUP98, CFAP418, RPL12P17, DDX18, WDR76, NCOR1, ATXN7L1, VCPIP1, ESCO1, GIT2, ANKRD36B, PPP3CC, CCSER2, CTD-2124B8.2, DBF4, CCDC134, COG5, DOCK10, SLC60A2, ZBTB35, USP47, ZCCHC8, RP11-705C15.2, ZC3HAV1, BCKDHB,
ZNF566, RNGTT, EPC1, RASGRP1, ZFX, R3HCC1L, HERPUD2, LY9, DHX8, DCLRE1B, LNPEP, BRCA2, ZNF107, NUP43, TMEM131L, WDR33, TRIM68, CCDC117, RORA, SLC24A5, KCTD9P2, ERGIC2, USP45, ZNF2, ANAPC1,
EPHA10, PUM1, ZNF484, MALT1, NIPBL, CD6, ZNF420, RECQL, LMBR1, MRPS30, ZNF280C, RICTOR, TOE1, PRDM1, RP11-234N17.1, PDE3B, NUP155, GPAM, CNPY4, IL12RB2, ANKAR, CAPN7, CD5, POLQ, MAP4K1,
KMT2A, ATM, ZCCHC4, CASP8, ZNF649, ATAD5, FBXO42, GDAP2, SCAF11, ZRSR2, ZNF615, SF3B1, SLFN12L, KNL1, IL21R, BHMT, CLEC2D, NDUFAF7, BTAF1, RBM28, TLCD5, TBC1D31, HEATR6, CCDC66, SCAF8,
BCL2, TAF5, EPM2AIP1, PPP2R2B, H2AC25, EMSY, PPIG, EOMES, TNFRSF9, IFT22, GVINP1, OTULIN, LRIG2, GMPS, RHOH, RBSN, CSNK1G3, TAF3, SPC25, TOPORS, F2RL2, HENMT1, MIS18BP1, G2E3, PGBD1
